# NONMMUG011910

Organism: Mus musculus
Source: miEAA, NPInter mature

microRNAs (3):
mmu-miR-370-3p, mmu-miR-1193-3p, mmu-miR-139-5p
